Gene set: Cytochrome P450
Species: Homo sapiens
Database: Harmonizome dataset InterPro Predicted Protein Domain Annotations
Link: https://www.ebi.ac.uk/interpro/entry/IPR001128
Set type: protein domain
Association: protein-protein domain associations by sequence similarity to domain signatures
Measurement: association by computational motif search

Genes (57):
CYP11A1 CYP11B1 CYP11B2 CYP17A1 CYP19A1 CYP1A1 CYP1A2 CYP1B1 CYP20A1 CYP21A2 CYP24A1 CYP26A1 CYP26B1 CYP26C1 CYP27A1 CYP27B1 CYP27C1 CYP2A13 CYP2A6 CYP2A7 CYP2B6 CYP2C18 CYP2C19 CYP2C8 CYP2C9
CYP2D6 CYP2E1 CYP2F1 CYP2J2 CYP2R1 CYP2S1 CYP2U1 CYP2W1 CYP39A1 CYP3A4 CYP3A43 CYP3A5 CYP3A7-CYP3A51P CYP46A1 CYP4A11 CYP4A22 CYP4B1 CYP4F11 CYP4F12 CYP4F2 CYP4F22 CYP4F3 CYP4F8 CYP4V2 CYP4X1
CYP4Z1 CYP51A1 CYP7A1 CYP7B1 CYP8B1 PTGIS TBXAS1
